T55-Gastrocnemius Male 2W
Rattus norvegicus, Enrichr library MoTrPAC 2023

Set type: genes responding to endurance training in rat tissues
Resource: https://motrpac-data.org/

Up-regulated or higher (8):
- AABR07034273.1
- Aldh18a1 (aldehyde dehydrogenase 18 family, member A1)
- Cox7a1 (cytochrome c oxidase subunit 7A1)
- Cycs (cytochrome c, somatic)
- Map1lc3a (microtubule-associated protein 1 light chain 3 alpha)
- Mlf1 (myeloid leukemia factor 1)
- Nat8b (N-acetyltransferase 8B)
- Rps15al4 (ribosomal protein S15A-like 4)

Down-regulated or lower (6):
AABR07068316.1 Fbn1 Ms4a6bl1 Reep6 Spacdr Tubb6
